stem cell proliferation
Rattus norvegicus, Gene Ontology annotations

The multiplication or reproduction of stem cells, resulting in the expansion of a stem cell population. A stem cell is a cell that retains the ability to divide and proliferate throughout life to provide progenitor cells that can differentiate into specialized cells.

Identifier: GO:0072089
Parent terms: is a cell population proliferation
Child terms with annotated genes: hematopoietic stem cell proliferation (22); mesenchymal stem cell proliferation (4)
Aspect: biological process
Evidence codes: IEA electronic annotation; ISO sequence orthology; ISS sequence or structural similarity

Genes annotated directly (7):
- Ift80 (intraflagellar transport 80): acts upstream of or within, ISO
- L3mbtl2 (L3MBTL histone methyl-lysine binding protein 2): acts upstream of or within, ISO
- Rnf43 (ring finger protein 43): involved in, IEA; ISO
- Trim71 (tripartite motif containing 71): involved in, ISS; ISO
- Ttyh1 (tweety family member 1): acts upstream of or within, ISO
- Wnt7b (Wnt family member 7B): involved in, IEA; ISO
- Znrf3 (zinc and ring finger 3): involved in, IEA; ISO

Genes annotated directly: involved in, ISO (5):
Abcb1a, Cd34, Dsg2, Nes, Wnt3

Further genes annotated to more specific terms (25):
- Mir145 (microRNA 145)
- Sfrp2 (secreted frizzled-related protein 2)
- Wnt10b (Wnt family member 10B)
- Etv6 (ETS variant transcription factor 6)
- Ndufs6 (NADH:ubiquinone oxidoreductase subunit S6)
- Mecom (MDS1 and EVI1 complex locus)
- Ctc1 (CST telomere replication complex component 1)
- Dab2 (DAB adaptor protein 2)
- Gba1 (glucosylceramidase beta 1)
- Wnt5a (Wnt family member 5A)
- Fubp1 (far upstream element binding protein 1)
- Ythdf2 (YTH N6-methyladenosine RNA binding protein F2)
- Scrg1 (stimulator of chondrogenesis 1)
- Nkap (NFKB activating protein)
- Arih2 (ariadne RBR E3 ubiquitin protein ligase 2)
- Sart3 (spliceosome associated factor 3, U4/U6 recycling protein)
- Mir143 (microRNA 143)
- Wnt1 (Wnt family member 1)
- Wnt2b (Wnt family member 2B)
- Six2 (SIX homeobox 2)
- Ang (angiogenin)
- Babam1 (BRISC and BRCA1 A complex member 1)
- Prg4 (proteoglycan 4)
- Abcg2 (ATP binding cassette subfamily G member 2)
- Shb (SH2 domain containing adaptor protein B)
